Transcription factor: ZNF488 (zinc finger protein 488)
Species: Homo sapiens
Database: ChEA3 tissue library, hematopoietic
Content: genes co-expressed with the factor in samples of this tissue

Co-expressed genes (300):
FADS2, DHCR24, CENPVL3, PLA2G3, TUBB, HMGCS1, TYMS, SCD, FASN, LMNB1, HSPA8, TUBA1B, NUCLEOLIN, DHCR7, FKBP4, NXPH2, HMGCR, CALR, TRIM28, PRPF19, LSS, YWHAG, SSRP1, EIF5A, FDFT1,
FADS1, EIF4G1, LMNB2, SRSF1, TMEM109, LRRC59, MCM2, MYC, C1QBP, ACAT2, PKM, CDK4, INSIG1, NUCKS1, HNRNPUL2-BSCL2, PCNA, SLC7A1, PSME3, MCM6, HMGA1, KPNB1, SQLE, TTLL12, PSMD3, GANAB,
CLUH, HNRNPA2B1, KHSRP, ACLY, ZBTB12, PTBP1, IDH2, HNRNPM, CHTF8, ICMT, MLC1, IPO7, SREBF2, CANX, FZD9, MAZ, ARHGDIA, WDR5, NALF2, DDB1, EIF3C, ZNF664, HNRNPAB, ELAVL1, HNRNPF,
STIP1, YBX1, PACSIN3, USP5, MRPL12, ATP1A1, SENP3, NRROS, TMEM97, DHFR, CBX2, ILF3, SEC61A1, CDCA5, HNRNPK, CFL1, CDK2AP1, UNG, PES1, FBL, NOP9, NPM3, ACTB, TAF15, NME4,
PCYT2, MLEC, CCT4, RANGAP1, B3GNT3, RCC2, FDPS, STK25P1, MVD, PRMT1, WDR82, SPATA45, GAL3ST3, GNB1, MSN, TUBB4B, ESYT1, SPINDOC, XRCC5, APH1A, GAPDH, H2AX, FOXM1, SERBP1, HNRNPUL2,
ALDH18A1, MTA2, ATAD3A, INPP5J, FBXL19, HNRNPUL1, KHDRBS1, RAB7A, LAPTM4B, VCP, TRAF7, CHERP, U2AF2, SNRPA, ATP2A2, SRM, FMC1-LUC7L2, SNRPB, RAC3, SURF4, ZNF768, POLDIP2, PTGES3, LARP1, PDIA6,
OGDH, P2RY8, AHCY, HYOU1, SND1, RAVER1, CCDC86, EIF4A1, TRBV26OR9-2, ASPNAT, PPM1G, UBA1, PA2G4, PPP6R1, DUT, FEN1, SRRT, FUS, SLC29A2, CALM3, CCT7, JPT2, TPX2, KLRG2, CHD4,
NACC1, CCT2, PFN1, SF3A1, DNMT1, MVK, ERF, DCAF7, KIFC1, UBTF, TOMM40, EIF3B, PRPF8, CERS1, SELENON, SLC16A13, IPO4, SCRN1, SLC25A3, LRFN4, PRKDC, SMARCB1, HDGF, MCM4, PHGDH,
GATAD2A, CAPNS1, PGK1, LRP5, ATXN2L, PDIA4, TACC3, FSCN1, AP000344.4, MTHFD1L, PCBP1, DYNLL2, NONO, LDHA, NELFB, RPL28, MRM1, ASF1B, ENO1, IPO5, CAPRIN1, BLTP2, CARM1, CCAR2, RRS1,
NAA50, PARP1, SCAF1, NT5DC2, ZSWIM3, PDIA3, SH2D5, HCFC1, AK2, RPP25, CEP55, ACTG1, MTA1, APEX1, RPL11, CCT5, HNRNPC, NCAPD2, CCNA2, B3GALT6, CPSF7, PAICS, ATP5F1B, FAM168B, TPM4,
TNRC18, MCM3, RPL14, KCNG2, EIF4G2, CBFA2T3, SLCO4A1, YWHAQ, ANP32A, RALY, CENPB, RPN1, TMEM250, KLHDC3, PPRC1, PLK1, SLC39A14, UBL4A, ARF3, HNRNPD, RCC1, TELO2, NUDT21, SMC1A, RP11-434C1.4,
DPP3, AHSA1, POLR2A, SLC29A1, PFAS, LYL1, CLSTN1, SLC19A1, CYB5B, NRARP, VAC14, SMARCD1, ODC1, CNOT3, ISYNA1, SLC7A5, NOP14, RBM42, HNRNPA0, RPL27A, TUBA1C, ATP6V0E2, TOP2A, DDX54, RP11-216L13.21
